Organism: Homo sapiens
Source: Probes & Drugs

Targets (9):
- TUBB (tubulin beta class I): cellular pActivity 7.03
- TUBAL3 (tubulin alpha like 3): cellular pActivity 6.94
- TUBA1C (tubulin alpha 1c): cellular pActivity 6.94
- TUBA3E (tubulin alpha 3e): cellular pActivity 6.94
- TUBA4A (tubulin alpha 4a): cellular pActivity 6.94
- TUBA1A (tubulin alpha 1a): cellular pActivity 6.94
- TUBA3C (tubulin alpha 3c): cellular pActivity 6.94
- TUBA8 (tubulin alpha 8): cellular pActivity 6.94
- TUBA1B (tubulin alpha 1b): cellular pActivity 6.94

Compound: PD215229
